Organism: Drosophila melanogaster
Source: FlyEnrichr library GO Biological Process GeneRIF
Set type: genes linked to the term through PubMed papers that mention both

Genes (9):
chinmo, Drp1, EcR, Eip74EF, Gclc, hh, mir-125, N, peb

Gene set: steroid metabolic process (GO:0008202)
